# uroporphyrinogen-III synthase activity

Organism: Dictyostelium discoideum
Source: Gene Ontology annotations
Aspect: molecular function
Evidence codes: IBA biological aspect of ancestor; IEA electronic annotation

Catalysis of the reaction: hydroxymethylbilane = H2O + uroporphyrinogen III.

Genes annotated directly (1):
- hemD (hypothetical protein): enables, IEA; IBA

Identifier: GO:0004852
Parent terms: is a hydro-lyase activity
